# B-1 B cell lineage commitment

Organism: Mus musculus
Source: Gene Ontology annotations
Aspect: biological process
Evidence codes: IDA direct assay

The process in which an immature B cell becomes committed to become a B-1 B cell.

Genes annotated directly (1):
- Slamf8 (SLAM family member 8): involved in, IDA PMID:11313408

Identifier: GO:0002336
Synonyms: B-1 B lymphocyte lineage commitment; B-1 B-cell lineage commitment; B-1 B-lymphocyte lineage commitment
Parent terms: is a B cell lineage commitment; part of B-1 B cell differentiation
